Organism: Homo sapiens
Source: Harmonizome dataset GO Biological Process Annotations 2023
Set type: biological process
Association: gene-biological process associations from curated gene annotations
Measurement: association by literature curation

Genes (247):
ABRA, ADAM8, ADCY1, ADCY8, AGER, AGT, AIM2, AKR1B1, AKT1, ALK, ANKRD42, ANXA3, APP, ARHGEF2, ARHGEF5, ARID5B, ATF2, BCL10, BEX1, BMP2, BTK, BUD31, CAMK1D, CAMK2A, CAPN3,
CARD11, CARD14, CARD16, CARD9, CAV1, CD200, CD36, CD40, CD40LG, CEBPG, CFLAR, CHUK, CIB1, CLEC7A, CLOCK, CLU, COPS5, CRNN, CRTC1, CRTC2, CRTC3, CSF3, CTNNB1, CX3CL1, CX3CR1,
DDIT3, DDR2, DDRGK1, DHX33, DHX9, DVL2, EDA, EDA2R, EDN1, EIF2AK2, EP300, EPHA5, ERC1, ESR1, ESR2, FANK1, FER, FLOT1, FLOT2, FOXA1, FZD1, FZD2, FZD4, HCLS1, HDAC4,
HDAC5, HIPK2, HSF1, HSPA1A, HSPA1B, IKBKB, IKBKE, IKBKG, IL10, IL18, IL18R1, IL18RAP, IL1B, IL1RAP, IL6, INS, IRAK1, IRAK2, IRAK3, JMY, JUP, KDM1A, KIT, LAMTOR5, LGALS9,
LPAR5, LRP6, LRP8, LTF, MALT1, MAP3K13, MAP3K7, MAVS, MBTPS2, MID2, MTDH, MTPN, MYD88, MYOCD, NEUROD1, NEUROD2, NEUROG1, NEUROG2, NFAM1, NHLH2, NKX6-1, NLRC4, NLRP3, NOD1, NOD2,
NODAL, NPM1, NTRK1, NTS, NTSR1, OPRD1, PARK7, PHB2, PIDD1, PLA2G1B, PLCG2, PLPP3, PPARG, PPARGC1A, PPARGC1B, PPIA, PPRC1, PRDX3, PRKCB, PRKCH, PRKCI, PRKCQ, PRKCZ, PRKD1, PRKD2,
PSMA6, PTEN, PYCARD, RAB7B, RBCK1, RELA, RELN, RFPL1, RFPL2, RFPL3, RFPL4A, RFPL4AL1, RGCC, RHEBL1, RIGI, RIPK1, RIPK2, RIPK3, RIPK4, RNF220, RNF25, RNF31, ROR1, RPS3, RPS6KA4,
RPS6KA5, RTKN2, S100A12, S100A8, S100A9, SHH, SLCO3A1, SMAD3, SMARCA4, SMARCB1, SMO, SPHK1, SRF, STAT3, STING1, STK3, STK36, SYT14P1, TAF1, TAF12, TCF3, TERF2IP, TFDP1, TFRC, TICAM1,
TICAM2, TIRAP, TLR2, TLR4, TLR6, TLR9, TNF, TNFRSF11A, TNFSF11, TNFSF18, TP53BP1, TRADD, TRAF1, TRAF2, TRAF5, TRAF6, TRIM13, TRIM14, TRIM15, TRIM21, TRIM22, TRIM25, TRIM26, TRIM27, TRIM31,
TRIM32, TRIM34, TRIM37, TRIM38, TRIM5, TRIM52, TRIM58, TRIM6, TRIM62, TRIM68, TRIM8, TSSK6, UBE2N, UBE2V1, USP14, VEGFA, WNT1, WNT2, WNT5A, ZBTB7A, ZC4H2, ZIC2

Gene list: positive regulation of DNA-binding transcription factor activity
Any process that activates or increases the frequency, rate or extent of activity of a transcription factor, any factor involved in the initiation or regulation of transcription. (Gene Ontology, GO_0051091)
Link: http://amigo.geneontology.org/amigo/term/GO_0051091
